# Fibrocartilage Chondrocyte 1, knee

Organism: Homo sapiens
Source: Human Reference Atlas ASCT+B tables
Organ: knee
References: https://doi.org/10.1136/ard-2022-223227

Gene markers (3):
COL3A1, COL1A2, MSMP

Located in: Articular Cartilage of femur
